Organism: Homo sapiens
Source: Harmonizome dataset CTD Gene-Chemical Interactions
Set type: chemical
Association: gene-chemical associations by manual literature curation
Measurement: association by literature curation

Genes (13):
BAX, MT3, CASP3, CYCS, APAF1, PARP1, GAP43, NOS2, CCL2, IL10, BCL2, HMOX1, CASP9

Gene list: polylactic acid-polyglycolic acid copolymer
Link: http://ctdbase.org/detail.go?type=chem&acc=C043435
